Relations of Homo sapiens HDHD3 in curated interaction databases, through Pathway Commons

HDHD3 interacts with ACO1 (BioGRID) [PMID 35831314]; ACO2 (BioGRID) [PMID 31536960]; ADA (BioGRID) [PMID 31536960]; ARCN1 (BioGRID) [PMID 31536960]; ATG9A (IntAct/BioGRID) [PMID 32296183]; C19orf25 (BioGRID) [PMID 33961781]; CLIC1 (BioGRID) [PMID 31536960]; CLIC4 (BioGRID) [PMID 31536960]; CMPK1 (BioGRID) [PMID 31536960]; CSTF2 (IntAct/BioGRID) [PMID 32296183]; CYP24A1 (BioGRID) [PMID 33961781]; CYSRT1 (IntAct/BioGRID) [PMID 32296183]; DDAH1 (BioGRID) [PMID 31536960]; DDAH2 (BioGRID) [PMID 31536960]; EFTUD2 (BioGRID) [PMID 28515276]; FAHD2A (BioGRID) [PMID 31536960]; FANCL (IntAct/BioGRID) [PMID 32296183]; FDX2 (BioGRID) [PMID 31536960]; FEN1 (BioGRID) [PMID 31536960]; FOXH1 (IntAct/BioGRID) [PMID 32296183]; GCSH (BioGRID) [PMID 31536960]; HINT2 (BioGRID) [PMID 31536960]; HSCB (IntAct/BioGRID) [PMID 28380382]; KCNAB2 (BioGRID) [PMID 35831314]; KLHL38 (IntAct/BioGRID) [PMID 32296183].
HDHD3 interacts with LACTB2 (BioGRID) [PMID 31536960]; LGALS9 (BioGRID) [PMID 31995728]; LONP1 (BioGRID) [PMID 33961781]; MCCC1 (BioGRID) [PMID 33961781]; MICB (BioGRID) [PMID 33961781]; MOB3A (BioGRID) [PMID 35831314]; MOV10 (BioGRID) [PMID 22658674]; MTHFD2L (IntAct/BioGRID) [PMID 28514442, 33961781]; MTPN (BioGRID) [PMID 33961781]; NDUFAB1 (BioGRID) [PMID 31536960]; NENF (BioGRID) [PMID 31536960]; PARK7 (BioGRID) [PMID 31536960]; PCCA (BioGRID) [PMID 33961781]; PCCB (BioGRID) [PMID 33961781]; PDP1 (BioGRID) [PMID 31536960]; PGAM2 (BioGRID) [PMID 33961781]; PGLS (BioGRID) [PMID 31536960]; PIH1D1 (BioGRID) [PMID 28515276]; PITRM1 (BioGRID) [PMID 26344197]; PLSCR4 (IntAct/BioGRID) [PMID 32296183]; POLDIP2 (BioGRID) [PMID 31536960]; POU4F2 (IntAct/BioGRID) [PMID 32296183]; PRNP (BioGRID) [PMID 29791485]; PROP1 (IntAct/BioGRID) [PMID 32296183]; SMYD1 (IntAct/BioGRID) [PMID 32296183].
HDHD3 interacts with THEM4 (BioGRID) [PMID 31536960]; TLE5 (IntAct/BioGRID) [PMID 32296183]; TRAF3 (BioGRID) [PMID 34745083]; TRIP13 (IntAct/BioGRID/HPRD) [PMID 16189514, 19060904, 32296183]; UCHL1 (BioGRID) [PMID 31536960]; VAC14 (IntAct/BioGRID) [PMID 32296183].